Compound: KDX1381
Species: Homo sapiens
Database: Probes & Drugs

Targets (4):
- CSNK2A3 (casein kinase 2 alpha 3): biochemical pActivity 7.28
- CSNK2B (casein kinase 2 beta): biochemical pActivity 7.28
- CSNK2A1 (casein kinase 2 alpha 1): binding agent, inhibitor; biochemical pActivity 7.52; cellular pActivity 7.77
- CSNK2A2 (casein kinase 2 alpha 2): biochemical pActivity 7.28
